negative regulation of vascular endothelial cell proliferation (GO:1905563)
Mus musculus, miEAA, GO Annotations indirect mature

microRNAs (29):
mmu-miR-106a-5p, mmu-miR-106b-5p, mmu-miR-1192, mmu-miR-122-5p, mmu-miR-124-3p, mmu-miR-124-5p, mmu-miR-146a-5p, mmu-miR-17-5p, mmu-miR-181a-5p, mmu-miR-200a-3p, mmu-miR-200b-3p, mmu-miR-200c-3p, mmu-miR-20a-5p, mmu-miR-20b-5p, mmu-miR-223-3p, mmu-miR-24-3p, mmu-miR-26a-5p, mmu-miR-27a-3p, mmu-miR-27b-3p, mmu-miR-29a-3p, mmu-miR-29b-3p, mmu-miR-327, mmu-miR-329-3p, mmu-miR-33-5p, mmu-miR-429-3p,
mmu-miR-495-3p, mmu-miR-5101, mmu-miR-9-5p, mmu-miR-93-5p
